histone pre-mRNA DCP binding
Gallus gallus, Gene Ontology annotations

Binding to the downstream cleavage product (DCP) generated by histone pre-mRNA 3'-end processing.

Identifier: GO:0071208
Parent terms: is a RNA binding
Aspect: molecular function
Evidence codes: IBA biological aspect of ancestor; IEA electronic annotation

Genes annotated directly (1):
- LSM10 (LSM10, U7 small nuclear RNA associated): enables, IBA; IEA
